Curated Gene Ontology annotations of one organism
Evidence codes: ISS sequence or structural similarity

mitochondrial inner membrane (cellular component, GO:0005743)
- MT-CYB (Cytochrome b): located in, ISS

Organism: Balaenoptera brydei
